microRNA: mmu-miR-1843a-5p
Species: Mus musculus
Database: DIANA-TarBase v9

Targets supported by HITS-CLIP (576):
Gdi2, Tom1l2, Klf7, Lnpep, Ugt2b34, Nfat5, Dpf2, Pah, Bhmt1b, Lrrc58, Snx30, Ecd, Cps1, Srgap2, Ubr5, Rin3, Nploc4, Saa3, Ctnna1, Hspa4l, Krtcap2, Sdc4, Pip4k2b, Pikfyve, Npepl1,
Inhca, Zbtb2, Acy1, Ttc17, Ell2, Cecr2, Alas1, Fat3, Clip1, Rdh7, Ncor2, Shisa5, Sptlc2, Tgfbr1, Dapk1, Vmp1, Zbtb7a, Myorg, Mark3, Gatd3a, Odc1, Agfg2, Ep400, Atp6v0e, Tpst1,
Efr3a, Hpse, Itprid2, Poldip2, Dstn, Agap1, Nedd4, Scarb1, Fam120a, Rapgef2, Cstf3, Bcl2l11, Idh3g, Cltc, Ino80, Traf7, Caprin1, Tgfbr2, Fgg, Hs3st3b1, Ankmy2, Clcn7, Zfhx3, Vps35, Abr,
Pcx, Nucks1, Psmb1, Pygl, Mynn, Apob, Bhlhe40, Ivns1abp, Pitrm1, Dock11, Cox20, Prpf8, Psma1, Nudt7, Dhx15, Zranb3, Fcgr1, Tm9sf1, Erbin, Bche, Dmgdh, Hapstr1, Tpp1, Cebpd, Slc30a1,
Rnf169, Mtmr4, Ubr3, Garem1, Dars2, Herc3, Ttc39c, Qars1, Mbnl2, Nup43, Vps13c, Nadk, Adam10, Qki, Son, Spr, AU022252, Atp6v1a, Ahnak, Tuba4a, Rnf20, Nucleolin, Slc6a8, Zfp110, Pid1,
Foxo3, Onecut2, Ptgr2, Atosa, Otulin, Dab2, Qsox1, Csk, Mturn, Pkd1, Snx27, Klhl24, Zbtb4, Map7d1, Gnai2, Ralgps1, Hsd17b12, Ncor1, Parp4, Zfp777, Mycbp2, Mapk1ip1l, Tjp1, Aadat, Ugp2,
Fnbp4, Edem1, Mat2a, Mapk14, Adam17, Slc25a37, Casd1, Gtf3c2, Actn4, Pik3cg, C9, Foxp1, Tmem50a, Phc3, Ipo9, Osbpl1a, Pdzk1, mt-Co1, Prpf3, Agpat1, Dock10, Tpr, Pafah1b1, Polr3a, Klf3,
Sgms2, Tnrc6c, Asxl1, Glud1, Lrp6, Fam8a1, Ube2d3, Bcl9, Cux1, Vdac1, Gpatch2, Sgpl1, Eif4e, Ints2, Pcbp1, Epas1, Shcbp1, Rmnd5a, Phip, Zmiz1, Copa, Itga5, Ewsr1, Zranb1, Fnbp1l,
Wnk1, Copb1, Cth, Tbrg1, Nptn, Il6st, Atf6, Sf3b2, Spred1, Plekhm3, Bltp1, Rrm1, Nfe2l2, Exoc6, Alcam, Ndufs1, Myof, Bax, Aars1, Ino80d, Chd1, Dhx36, Fnip1, Itm2b, Arid1a,
Myo5b, Dnajb12, Fntb, Atp1a1, Myo18a, Polr2a, Ythdf2, C4b, Scamp5, R3hdm2, Csnk1g1, Gpld1, Cpt1a, Pcbp2, Tiprl, Sppl2a, Bbx, Ids, Mfn1, Ndst1, Rab3gap2, Sec24a, Tmem11, mt-Cytb, Cdk5rap3,
Tet3, Dhrs7, Aif1, Slc4a7, Numa1, Abat, Sox5, Atp5f1a, Ttc39a, Ss18, Alpl, Tbx3, Dock8, Hnrnpk, Flnb, Myh9, Ap3d1, Prmt9, Taok1, Atxn7l1, Arhgap30, Prob1, Prelp, Retsat, Nol4l,
Rsrc2, Osgin1, Tns1, Atp2c1, Serpina6, Ufl1, Ctnnb1, Prex1, Gldc, Gk, Ehd3, Nav2, Wdfy1, Plpp1, Dock2, Rprd2, Tmem150a, Plxdc2, Zfp36l1, Ubqln4, Iqsec1, Macf1, Eprs1, Nol10, Hjv,
Kmt2c, Acaa1b, Fasn, Ints13, Faah, Baz2a, Rnf217, Tmem243, Micall1, Prrc2c, Ppp2r5e, Foxk1, Shtn1, Zfp91, Ggta1, Mat1a, Sephs2, Rc3h1, Cand1, Bach2, Arhgdia, Bptf, Ubr1, Rap1b, Abhd12,
Flt4, Mdh1, Usp24, Tex2, Nipa2, Spin1, Ankrd11, Rnf103, Heatr5b, Rbm12b1, Tnrc6a, Tmem209, Kng1, Wac, Slc20a2, Pls3, Nat8f2, Kat6a, Drg2, Acvr1, Eng, C1rl, Iqsec2, Ubr2, Xylt2,
Golga3, Atp6v0a2, Cpeb4, Ndst2, Gck, Rab4b, Hipk2, Rapgef1, Epb41, Klhl5, Secisbp2l, Mink1, Kynu, Myo9a, Mpp1, Pik3c3, Mau2, Ccnt2, Irf2bp2, Pan2, Selenop, Magi3, D16Ertd472e, Scaf8, Gm20547,
Cbl, Hdac4, Rhbdd2, Nvl, Ski, Fn1, Rnf38, Rnf111, St3gal4, Bicd2, Myo5a, Cd44, Itih4, Fh1, Apip, Usp31, Ap1g1, Fndc3a, Zswim8, Mast2, Bag4, Sall1, Ube2j1, Dhrs3, Celf1,
Mdn1, Myo9b, Tmem179b, Dtx2, Hsp90b1, Sos2, Epc2, Eif4g2, Bod1l, Insig1, Chd7, Sidt2, Mvp, C3ar1, Flna, Zfp800, Egfr, Exph5, Lats1, Errfi1, Strn, Cyp2d9, Adcy6, Gcc2, Tlr4,
Eif5, Cntfr, Dennd5a, Pdlim7, Nit1, Mef2d, Med1, Mug1, Bmpr2, Uox, Top1, Arhgap4, Dop1b, Zc3h18, Dlg1, Ap1b1, Canx, Thoc2, Abcf2, Slc30a4, Pak4, Maob, Mlec, Actb, Mrps14,
Setd1b, Mga, Gas7, Slc9a6, Acsm3, Ddx24, Skil, Rsbn1l, Cfap20, Nup62, Sacm1l, Acsm1, Med13l, Enpp2, Rnf123, C1galt1, Heatr1, Bltp2, Rnf213, Ttll4, Ivd, Tpm3, Parp8, Phf3, Ift172,
Zbtb20, Pola1, Mbnl1, Ang, Mdc1, Spen, Kdm4c, Adgrl2, Ncoa3, Cfl2, Dgkd, Ywhah, Psmc5, Vav3, Samd8, Fads2, Tbc1d15, Ccnd2, Arl8b, Afmid, Hsd11b1, Wdfy4, Nr2f2, Ambp, Ubap1,
Akap8, Carm1, Diaph1, Cbfb, Edem3, Ints3, Hadh, Dse, Mrtfb, Golga7, Dcp2, St8sia4, Birc6, Ints8, Chd8, Lman2, Plec, Tomm20, Atrx, Siglec1, Ranbp2, Piezo1, Cdk5rap1, Eif5a, Inmt,
Olfm1, Elmo1, Rbms3, Fosb, Dnmt1, Ube2m, Mcl1, Eea1, Ago1, Dync1li2, Retreg2, Brwd1, Cadm1, Osbpl9, Sbf2, Sh2d3c, Abca1, Itsn2, Srrm2, Havcr2, Mef2a, Rnh1, Pstk, Fnip2, Dnase1l3,
Lcp1, Atp5mf, Ubr4, Phf14, Hnf4a, Otud4, Nid2, Aldoc, Hgd, Rbms1, Alkbh8, Amdhd1, Atp9b, G3bp2, Stk3, Lsr, Dap, Lpl, Elovl5, Tm7sf2, Lipe, Chpt1, Dpyd, Plekha3, Fam193a,
Ehd1
